HEY1 (hes related family bHLH transcription factor with YRPW motif 1)
Homo sapiens, ChEA3 tissue library, brain

Content: genes co-expressed with the factor in samples of this tissue

Co-expressed genes (300):
FOXG1, BCL11A, NFIA, RP11-259P15.4, NFIB, TCF4, AC013267.1, INHBB, RP3-520B18.1, MIR9-1HG, MEIOB, AC006042.8, PHIP, RP11-351O1.4, CREB5, LHX2, NEUROD6, ZFPM2, FOS, TBR1, BCL11B, NR2E1, EMX1, NLGN4Y, ZDHHC13,
SYNE2, ACSS3, DMRT3, ARX, MPPED2, DNAJC19P5, FANCB, DMRTA2, NEUROG2, SLCO5A1, SCD5, BNIP3L, DACT1, KAT6B, RAB11FIP2, HSPD1P5, PUM2, DUSP10, RPL30P2, SOX9, C5orf34, LRRN4, GPR12, KLHL28, CKB,
H3-3B, STMN1, TOB1, FEZF2, SCHIP1, NXNL2, BMI1, ALPK1, BCAN, RP11-51L5.5, FAM231D, OSTCP8, MASP1, KCNQ3, ARRDC3, NAA30, SAXO6, RALGAPA1P1, GRIA1, RP11-30B1.1, ADCYAP1R1, CYSLTR2, HDAC9, KCTD3, SLA,
FOXO3, LRRC3B, BCHE, CORO2B, STX8P1, ZNF280D, TOP2B, ZBTB18, FXYD6, UTS2B, MKRN1, FAM13C, DUXAP9, PTPN4, RP11-646I6.3, PRKCA, FAR2P2, CEP15, AMER2, ETNK1, EVI5, GLCCI1, EPHA5, ADAMTS9, PGAP1,
FSTL5, SEZ6, RP11-673C5.1, TRAPPC3L, LINC03124, NUDT3, NOL4, IRF2BP2, PCDHGC3, GOLGA2P9, ZNF292, NAPEPLD, CLK1, SREK1, SLMAP, DOK5, YTHDC2, SEPTIN14P12, DNAJC15, ZC3H12C, HECW1, KCNV1, H1-0, PHLDA1, PHLPP1,
RP11-113D6.10, CD83, GATM, ZYG11B, PELI2, CCND2, SOX8, ASTN2, SKP1, RPL9P30, TENT2, RIN2, OGA, TPTEP1, RTL6, NTRK3, PDPR, TSBP1, CHD9, NKAIN3, ASIC4, ST18, AKAP9, SCG3, SCRG1,
FZD8, GPR137C, RP11-211A18.2, CTTNBP2, EZR, DPY19L2, WASHC4, NFIX, NEXMIF, MTSS1, PHACTR1, ADD2, DAB1, ASPN, STON2, CAMKV, GSTM2, DPYSL2, CAPZA2, SULT1E1, CNGB1, PUM1, EIF4EP1, PCMTD2, AKT3,
THUMPD1, RP11-1072C15.1, UGGT2, GPR4, ZNF84, SMAD9, RNF13, SF3B1, ZNF638, SLC44A1, ITGA2, MYT1L, CDON, LINC02898, OLIG1, RASGRP1, TSPAN5, SPIRE1, FRK, TFAP2C, PURG, NLGN1, STOX1, EPM2AIP1, SHISA6,
PLPP3, E2F8, SETP17, NHLH2, PLPPR1, MCTP2, RMND5A, LHFPL3, HACL1, EMX2, GALNT14, HMGB1, RTTN, ZNF98, RP11-602M11.4, RDH16, SEZ6L, FAM163A, SEPTIN7, CALB2, EHBP1, TRMT13, KIFAP3, UGT2A1, GOLGA6L9,
GLCE, CFAP69, CASD1, HEY2, GPR156, LETMD1, SSBP2, PTAR1, SLC25A36, BAALC, BBS10, RP11-274B21.2, RIMKLB, MIR1915HG, CTD-2554C21.2, DNAJC27, LRP4, PTGR3, ZNF22, KCNIP1, RP5-1173I20.1, TPH2, KCNJ10, TARM1, MAP1B,
KAT2B, TMEM163, REXO1L1P, GPR158, RP11-453N18.1, HCFC2, PTBP2, HACE1, LRP12, PEA15, EIF4A2, NEU4, MARCKS, RASGEF1B, COL20A1, XAF1, TSPYL5, DMTF1, PDE1A, TMEM221, RASA1, FAM171B, AC019070.1, CNTNAP3B, BCL2,
ZNF136, CDH23, RP11-749H20.3, POGZ, BTBD1, ARL8B, PAPPA2, SLC4A7, INTU, IVNS1ABP, YWHAZ, C2orf76, SUCLG2P4, CCSAP, ACSM2B, SNX4, GPBP1, TACR2, FAM50B, SRGAP2, MARK1, KIF27, MIPOL1, CCDC169, CNOT8
